Organism: Homo sapiens
Source: Enrichr library GO Biological Process 2026
Set type: genes annotated to a Gene Ontology biological process
Resource: http://www.geneontology.org/

Genes (198):
ZNF268, DLX1, ISL1, CTNNB1, TENT5C, HDAC1, NSUN2, SMARCC1, SMARCD3, TRIP4, CCN3, SMARCE1, BLTP1, ELMO1, PTK2, SUPT6H, SIX1, PPP2R1A, OCIAD1, YWHAG, CSF1, TIAM1, DLL1, BIRC2, CD24,
BICRA, KLHL41, PRAME, ACTB, TFAP2B, MDK, SNAI2, MTA2, NOTCH4, FES, CHD4, PPP2CA, UQCC2, GSK3B, FGF8, ID2, SMARCB1, DDX17, PDCD2, RBBP4, SLC6A6, ALOX15B, ACTL6B, MOSMO, NLGN1,
BRD9, TNXB, SMARCD2, CDK5RAP1, SINHCAF, PHF10, SRF, INS, CDK5RAP3, BICRAL, GDNF, FLOT2, RORC, MBOAT2, GATA3, SCIN, CCN5, KLK6, BCL6B, NELL1, TGFBR2, PPP1R13L, DSP, CEBPB, SMAD2,
NF1, LTK, TNF, EDN3, NEUROD4, SHH, NR1D2, HEMGN, ARID2, HSP90AB1, PTHLH, SIK1, ELMO2, CASZ1, CDK9, TAF8, RUNX2, TCFL5, NR1D1, SMARCD1, PBRM1, SMARCC2, BRD7, TBX1, FGFR1,
CCN2, CCN6, SERPINF2, ZFP36L1, POU4F2, NANOG, RELN, DPF3, MCRIP1, BCL7A, RPS6KA1, ACVR1B, NREP, PTPRQ, QKI, AR, INSM1, TGFB1, GCM1, HEY2, GATAD2B, ATF4, YWHAH, BCL7B, MTA3,
PA2G4, TFAP2A, SMOC1, MTA1, HOPX, EMP2, DDX5, CEBPD, GREM1, SMARCA2, REST, ELMO3, RPS6KA3, APLF, TRPS1, FGFR2, CAMK1, HDAC2, CCN4, DPF1, ARID1B, SMARCA4, FADS1, BCL6, SMYD5,
CHD3, CDK6, GNB3, EIF2AK2, ELL3, GATAD2A, MEGF10, ST7, CDK5RAP2, RUNX1, OR10J5, SUZ12, LIF, RAF1, ALOX5, LEF1, BMP8B, BIN1, RUNX3, HEY1, MBD3, ROCK1, KLF4, SMAD7, ARID1A,
SPOCK2, CDK5R1, HES5, GPS2, PLEKHB1, SS18, NEUROD1, IGF2, ACTL6A, SMAD3, EPHA3, RBBP7, PRKACA, CCN1, VHL, TGFBR1, PLEKHB2, ANP32B, DLX2, BCL7C, PTBP1, ALK, CCNT2

Gene list: Regulation of Cell Differentiation (GO:0045595)
